Chromosome W
Gallus gallus, miEAA, miRBase Chromosomes mature

microRNAs (5):
- gga-miR-7b
- gga-miR-122-3p
- gga-miR-122b-5p
- gga-miR-122b-3p
- gga-miR-122-5p
